Gene set: PC(15:0/16:1(9Z))
Species: Homo sapiens
Database: Harmonizome dataset HMDB Metabolites of Enzymes
Link: http://www.hmdb.ca/metabolites/HMDB07936
Set type: metabolite
Association: protein-metabolite associations by manual literature curation
Measurement: association by literature curation

Genes (77):
- PEMT (phosphatidylethanolamine N-methyltransferase)
- PLSCR5 (phospholipid scramblase family member 5)
- PLA2G2E (phospholipase A2 group IIE)
- ATP8B3 (ATPase phospholipid transporting 8B3)
- LPCAT2 (lysophosphatidylcholine acyltransferase 2)
- PEBP4 (phosphatidylethanolamine binding protein 4)
- PCTP (phosphatidylcholine transfer protein)
- LYPLA2 (lysophospholipase 2)
- PLA2G12B (phospholipase A2 group XIIB)
- PLSCR4 (phospholipid scramblase 4)
- PLB1 (phospholipase B1)
- SGMS1 (sphingomyelin synthase 1)
- PITPNM1 (phosphatidylinositol transfer protein membrane associated 1)
- LCAT (lecithin-cholesterol acyltransferase)
- PLD1 (phospholipase D1)
- PTDSS1 (phosphatidylserine synthase 1)
- ATP9A (ATPase phospholipid transporting 9A)
- APOA5 (apolipoprotein A5)
- PLSCR2 (phospholipid scramblase 2)
- LRAT (lecithin retinol acyltransferase)
- CLC (Charcot-Leyden crystal galectin)
- PLSCR1 (phospholipid scramblase 1)
- PLSCR3 (phospholipid scramblase 3)
- PITPNM3 (PITPNM family member 3)
- PITPNM2 (phosphatidylinositol transfer protein membrane associated 2)
- PLA2G10 (phospholipase A2 group X)
- PLTP (phospholipid transfer protein)
- PLD3 (phospholipase D family member 3)
- ATP11B (ATPase phospholipid transporting 11B (putative))
- ATP10D (ATPase phospholipid transporting 10D (putative))
- PLA2G6 (phospholipase A2 group VI)
- LPCAT3 (lysophosphatidylcholine acyltransferase 3)
- PLA2G1B (phospholipase A2 group IB)
- PLA2G4E (phospholipase A2 group IVE)
- LYPLA1 (lysophospholipase 1)
- PITPNA (phosphatidylinositol transfer protein alpha)
- PLA2G4B (phospholipase A2 group IVB)
- ATP11C (ATPase phospholipid transporting 11C (ATP11C blood group))
- PLA2G5 (phospholipase A2 group V)
- CHPT1 (choline phosphotransferase 1)
- PLA2G2A (phospholipase A2 group IIA)
- ARFGAP1 (ARF GTPase activating protein 1)
- BDH1 (3-hydroxybutyrate dehydrogenase 1)
- PEBP1 (phosphatidylethanolamine binding protein 1)
- PLD6 (phospholipase D family member 6)
- PLCD3 (phospholipase C delta 3)
- LPCAT1 (lysophosphatidylcholine acyltransferase 1)
- CEPT1 (choline/ethanolamine phosphotransferase 1)
- MOGAT2 (monoacylglycerol O-acyltransferase 2)
- PLD2 (phospholipase D2)
- PNPLA6 (patatin like domain 6, lysophospholipase)
- ATP10B (ATPase phospholipid transporting 10B (putative))
- PLA2G4F (phospholipase A2 group IVF)
- PITPNB (phosphatidylinositol transfer protein beta)
- PLA2G4C (phospholipase A2 group IVC)
- PCYT1B (phosphate cytidylyltransferase 1B, choline)
- CHKA (choline kinase alpha)
- PLA2G2D (phospholipase A2 group IID)
- ATP11A (ATPase phospholipid transporting 11A)
- PLA2G12A (phospholipase A2 group XIIA)
- PLA2G4D (phospholipase A2 group IVD)
- ATP8B1 (ATPase phospholipid transporting 8B1)
- PLA2G4A (phospholipase A2 group IVA)
- PLA2G3 (phospholipase A2 group III)
- ATP8B2 (ATPase phospholipid transporting 8B2)
- ATP8A2 (ATPase phospholipid transporting 8A2)
- PLD4 (phospholipase D family member 4)
- ATP8B4 (ATPase phospholipid transporting 8B4 (putative))
- PLA2G15 (phospholipase A2 group XV)
- ATP10A (ATPase phospholipid transporting 10A (putative))
- ATP8A1 (ATPase phospholipid transporting 8A1)
- SCGB1A1 (secretoglobin family 1A member 1)
- PCYT1A (phosphate cytidylyltransferase 1A, choline)
- ABCB4 (ATP binding cassette subfamily B member 4)
- SGMS2 (sphingomyelin synthase 2)
- PLA2G2F (phospholipase A2 group IIF)
- PLA2G2C (phospholipase A2 group IIC)
